Organism: Sus scrofa
Source: Gene Ontology annotations
Aspect: molecular function
Evidence codes: IEA electronic annotation

Genes annotated directly (1):
- TRMT13 (tRNA methyltransferase 13 homolog): enables, IEA

GO term: tRNA (cytidine(4)/adenine(4)-2'-O-ribose)-methyltransferase activity
Catalysis of the reaction: cytidine(4) in tRNA + S-adenosyl-L-methionine = 2'-O-methylcytidine(4) in tRNA + S-adenosyl-L-homocysteine + H+. Acts on  cytidine(4) on tRNAPro and tRNAGly(GCC), and on adenosine(4) in tRNAHis.
Identifier: GO:0140386
Parent terms: is a tRNA (adenine) methyltransferase activity; is a tRNA (cytidine) methyltransferase activity
